Transcription factor: ERF (ETS2 repressor factor)
Species: Homo sapiens
Database: ChEA3 tissue library, breast
Content: genes co-expressed with the factor in samples of this tissue

Co-expressed genes (300):
ZNF865, SCAF1, CIC, CEP170B, SF3A2, SH3GL1, FBXL19, ZNF282, AGAP3, POLRMT, IRF2BP1, PLEKHM2, FZR1, SIX5, CSNK1G2, FKBP8, ZNF628, MOGS, SNAPC4, PTPN23, CLPTM1, PCBP4, ZYX, LZTS2, TMEM259,
STRN4, AGRN, CADM4, DGCR2, PCDHGC3, ZNF777, PDLIM7, SCAP, NCLN, CHPF, NCKAP5L, RAI1, SLC39A13, ZNF205, BTBD2, GLIS2, SDF4, BCAR1, SSBP4, PHRF1, PPP1R13L, STK11, PRKCSH, WIZ, SBNO2,
ZC3H3, MAP3K6, SLC9A1, PIP5K1C, FBXW5, FIZ1, UBALD1, HSF1, PLD3, PKP3, RHOT2, DAPK3, CPTP, FURIN, TCF3, KRABD3, ZNF316, DCAF15, ZNF787, GPSM1, DNAJB2, PEX14, FAM234A, TICAM1, JAG2,
NUCB1, TBC1D10B, TMEM256-PLSCR3, PPP2R5B, MINK1, SLC38A10, ZBTB45, SRF, GSK3A, GPC1, TRABD, ZNF598, CHERP, FRMD8, FBXO46, SLC12A4, MAP3K11, SPHK1, NEURL4, MED25, SIRT6, HYAL2, COL18A1, PTDSS2, LMF2,
WDR24, PAK4, LSR, PPP1R12C, MAP1S, ATN1, MICALL1, PICK1, AHDC1, SMTN, MIDN, SLC75A1, PRR12, ABHD17A, TEKTIP1, INTS1, FASTK, PLEKHG3, CNOT12, PWWP2B, RING1, SPATA2L, MARK4, TAB1, CAPN15,
NCOR2, SH3BP1, CLASRP, TNRC18, ATP13A2, WDR81, PIK3R2, ARMC5, CTBP1, SCRIB, SYMPK, PLCD1, GRAMD1A, TMEM250, PIGQ, MAFK, ITPKC, INPP5E, TBKBP1, SEMA3F, RTKN, DOHH, ARHGDIA, WDR18, MRC2,
TMEM184B, PLXNB2, EPN1, ZNF524, KMT2B, VPS51, SUPT5H, MAP2K7, CD276, TBL3, LRP3, FBRSL1, MGAT1, MTSS2, TSSC4, RHBDF1, BSG, TRMT2A, ZDHHC8, RUSF1, ACTN4, ZNF358, GIT1, JUP, PTOV1,
EML3, DMPK, WDTC1, GPR153, LTBP3, MDFI, RFNG, DVL1, NOC4L, MIER2, ARSA, MTA1, FHIP2B, RP11-1212A22.1, AKT1S1, ENTPD2, PGAP6, DAB2IP, MIB2, CLCN7, TEAD3, GAA, ASCC2, ANAPC2, RNF31,
KRT14, SORBS3, ZNF213, FAAP100, SGTA, TAF1C, PLEKHH3, ITGB4, NELFB, SEMA4B, DGKQ, STK25, UBXN6, ZBTB7B, SLC4A2, FZD8, WDR6, CHPF2, FBRS, CAMTA2, GPAA1, SPNS1, TFE3, SCAMP4, TMEM63B,
PIAS4, TNPO2, C1QTNF12, CRIP2, INAFM1, TAF6L, SAMD1, SRC, ZNF768, MGRN1, ZNF668, PKD1, PKD1P1, PFKL, PPP1R37, SLC52A2, ATP13A1, LRCH4, TNK2, TELO2, ARVCF, CDC42EP1, RPUSD1, NFIC, COL16A1,
ENKD1, ZNF574, PLXNB1, CAMSAP3, TINAGL1, EPHB4, MED16, BCAM, RALGDS, RNH1, NR1H2, PTMS, OBSL1, MAPK7, ZNF503, ZBTB17, FPGS, RBCK1, SLC2A4RG, SKI, AMDHD2, KLHL21, CLSTN1, DPP7, CCDC97,
FLYWCH1, RAB11B, IGSF8, CD151, MBD1, NISCH, ZDHHC1, GNA11, XAB2, FKBP10, BICRA, TP53I13, PLEKHA4, TOP3B, B4GALT2, CARD10, C22orf23, MEX3D, LZTR1, MBD3, EDC4, KLC2, CSNK1E, DUSP8, MAPRE3
